Organism: Caenorhabditis elegans
Source: WormEnrichr library Anatomic Associations WormBase 2018
Set type: genes associated with an anatomical structure

Genes (104):
- spas-1 (Spastin homolog)
- clec-38 (C-type lectin domain-containing protein 38)
- nob-1 (Homeobox protein nob-1)
- riok-1 (Serine/threonine-protein kinase RIO1)
- flp-20 (FMRF-Like Peptide)
- dgn-1 (Dystroglycan 1)
- daf-1 (Cell surface receptor daf-1)
- lin-14 (Protein lin-14)
- rfip-1 (FIP-RBD domain-containing protein)
- tiam-1 (DH domain-containing protein)
- gab-1 (Gamma-aminobutyric acid receptor subunit beta)
- poml-1 (PON (paraoxonase) and MEC-6 Like)
- svh-5 (ETS domain-containing protein;Ets-domain protein)
- deg-3 (Acetylcholine receptor subunit alpha-type deg-3)
- degt-1 (Acid-sensing ion channel 1)
- nlp-7 (Neuropeptide-like protein 7)
- ptl-1 (Microtubule-associated protein)
- mec-4 (Degenerin mec-4)
- ari-1.1 (E3 ubiquitin-protein ligase ari-1.1)
- egl-2 (Potassium voltage-gated channel protein eag)
- mec-10 (Degenerin mec-10)
- tba-1 (Tubulin alpha chain)
- zyg-8 (Serine/threonine-protein kinase zyg-8)
- kqt-3 (Potassium voltage-gated channel subfamily KQT member 1)
- exc-9 (Cysteine-rich protein 1)
- cct-2 (T-complex protein 1 subunit beta)
- cam-1 (Tyrosine-protein kinase receptor cam-1)
- unc-73 (CRAL-TRIO domain-containing protein;DH domain-containing protein;Rho guanine nucleotide exchange factor 26;Triple functional domain protein)
- hlh-14 (Helix-loop-helix protein 14)
- inx-3 (Innexin-3)
- pat-2 (Integrin alpha pat-2)
- unc-86 (Transcription factor unc-86)
- rhgf-1 (Guanine nucleotide exchange factor)
- unc-104 (Kinesin-like protein unc-104)
- lgc-12 (Ligand-Gated ion Channel)
- kqt-1 (Potassium voltage-gated channel subfamily KQT member 5)
- prde-1 (piRNA biogenesis factor prde-1)
- nid-1 (Nidogen)
- coel-1 (Tubulin-specific chaperone cofactor E-like protein)
- inx-13 (Innexin)
- sam-10 (Single-stranded DNA-binding protein homolog sam-10)
- dyn-1 (Dynamin)
- dlk-1 (Mitogen-activated protein kinase kinase kinase dlk-1)
- cct-4 (T-complex protein 1 subunit delta)
- unc-9 (Innexin;Innexin unc-9)
- eat-4 (Major facilitator superfamily (MFS) profile domain-containing protein;putative vesicular glutamate transporter eat-4)
- ptrn-1 (Patronin (microtubule-binding protein) homolog)
- pat-4 (Integrin-linked protein kinase homolog pat-4)
- mtd-1 (Protein mtd-1)
- aha-1 (Aryl hydrocarbon receptor nuclear translocator homolog)
- ncs-7 (EF-hand domain-containing protein)
- elpc-1 (Elongator complex protein 1)
- egl-5 (Homeobox protein egl-5)
- mec-7 (Tubulin beta-1 chain)
- unc-36 (Voltage-dependent calcium channel unc-36)
- chhy-1 (Chondroitin hydrolase)
- C03A3.3 (Metallo-beta-lactamase domain-containing protein)
- pdfr-1 (Calcitonin receptor-like protein 1)
- chdp-1 (Calponin homology domain-containing protein)
- mig-10 (Abnormal cell migration protein 10)
- mec-17 (Alpha-tubulin N-acetyltransferase 1;N-acetyltransferase domain-containing protein)
- txdc-9 (Thioredoxin domain-containing protein 9)
- mfb-1 (F-box domain-containing protein)
- mps-1 (MiRP K channel accessory Subunit)
- mir-241 (ncRNA)
- acr-23 (Acetylcholine receptor monepantel-1;Betaine receptor acr-23)
- elp-1 (Echinoderm microtubule-associated protein-like elp-1;HELP domain-containing protein)
- mec-18 (AMP-binding domain-containing protein)
- inx-7 (Innexin;Innexin-7)
- lgc-37 (Ligand-Gated ion Channel)
- str-33 (G-protein coupled receptor str-33)
- mec-19 (uncharacterized protein)
- unc-32 (V-type proton ATPase 116 kDa subunit a 1)
- unc-69 (Short coiled-coil protein;Short coiled-coil protein homolog)
- gpa-16 (Guanine nucleotide-binding protein alpha-16 subunit)
- mec-2 (Band 7 domain-containing protein;Mechanosensory protein 2)
- ceh-13 (Homeobox protein ceh-13)
- dsh-1 (DiSHevelled related)
- rpm-1 (E3 ubiquitin-protein ligase rpm-1)
- nck-1 (NCK (Non-Catalytic region of tyrosine Kinase) adaptor protein family)
- max-2 (Serine/threonine-protein kinase max-2;non-specific serine/threonine protein kinase)
- pkc-1 (Protein kinase C;Protein kinase C-like 1B)
- acc-1 (Acetylcholine-gated chloride channel subunit acc-1;Ligand-gated ion channel 50)
- alr-1 (Homeobox ARX homolog alr-1)
- vab-1 (Ephrin receptor 1)
- mig-2 (Ras-related C3 botulinum toxin substrate 1;Signal recognition particle protein)
- rhgf-2 (DH domain-containing protein)
- tyra-2 (Tyramine receptor tyra-2)
- nlp-69 (Neuropeptide-Like Protein)
- shw-3 (BTB domain-containing protein)
- lin-4 (ncRNA)
- kvs-4 (BTB domain-containing protein;putative voltage-gated potassium channel subunit kvs-4)
- nssp-76 (Activin_recp domain-containing protein)
- nipi-3 (Protein nipi-3)
- pat-6 (Paralyzed arrest at two-fold protein 6)
- ceh-14 (LIM/homeobox protein ceh-14)
- dop-1 (Dopamine receptor 1)
- acp-2 (ACid Phosphatase family)
- sax-7 (Fibronectin type-III domain-containing protein;Neuroglian)
- mab-21 (Protein male abnormal 21)
- mec-6 (Mechanosensory abnormality protein 6)
- rig-6 (Contactin rig-6)
- php-3 (Homeobox protein php-3)
- mec-3 (Mechanosensory protein 3)

Gene list: PLM(WBbt:0005490)
